Organism: Homo sapiens
Source: HGNC gene groups

Members (19):
- EEF1A1 (eukaryotic translation elongation factor 1 alpha 1)
- EEF1A2 (eukaryotic translation elongation factor 1 alpha 2)
- EEF2 (eukaryotic translation elongation factor 2)
- EEFSEC (eukaryotic elongation factor, selenocysteine-tRNA specific)
- EFL1 (elongation factor like GTPase 1)
- EFTUD2 (elongation factor Tu GTP binding domain containing 2)
- EIF2S3 (eukaryotic translation initiation factor 2 subunit gamma)
- EIF2S3B (eukaryotic translation initiation factor 2 subunit gamma B)
- EIF5B (eukaryotic translation initiation factor 5B)
- GFM1 (G elongation factor mitochondrial 1)
- GFM2 (GTP dependent ribosome recycling factor mitochondrial GFM2)
- GSPT1 (G1 to S phase transition 1)
- GSPT2 (G1 to S phase transition 2)
- GTPBP1 (GTP binding protein 1)
- GTPBP2 (GTP binding protein 2)
- GUF1 (GTP binding elongation factor GUF1)
- HBS1L
- MTIF2
- TUFM (Tu translation elongation factor, mitochondrial)

Gene group: Translational GTPases
Translational GTPases (trGTPases) play key roles in facilitating protein synthesis on the ribosome. Despite the high degree of evolutionary conservation in the sequences of their GTP-binding domains, the rates of GTP hydrolysis and nucleotide exchange vary broadly between different trGTPases. References: PMID:26971860.
Identifier: HGNC group 3571
Parent terms: subgroup of GTPases
